Organism: Homo sapiens
Source: Enrichr library DisGeNET
Set type: genes associated with a disease
Resource: https://www.disgenet.org

Genes (12):
- FEV (FEV transcription factor, ETS family member)
- GC (GC vitamin D binding protein)
- HLA-A (major histocompatibility complex, class I, A)
- HLA-B (major histocompatibility complex, class I, B)
- ITGA4 (integrin subunit alpha 4)
- ITGAL (integrin subunit alpha L)
- ITGB2 (integrin subunit beta 2)
- LTBR (lymphotoxin beta receptor)
- MBL2 (mannose binding lectin 2)
- MUC22 (mucin 22)
- MUC5B (mucin 5B, oligomeric mucus/gel-forming)
- MUCL3 (mucin like 3)

Set: Diffuse panbronchiolitis
